Gene set: glandular epithelial cell differentiation
Species: Homo sapiens
Database: Harmonizome dataset GO Biological Process Annotations 2015
Description: The process in which a relatively unspecialized cell acquires specialized features of a glandular epithelial cell. A glandular epithelial cell is a columnar/cuboidal epithelial cell found in a two dimensional sheet with a free surface exposed to the lumen of a gland. (Gene Ontology, GO_0002067)
Link: http://amigo.geneontology.org/amigo/term/GO:0002067
Set type: biological process

Genes (22):
- AGR2 (anterior gradient 2, protein disulphide isomerase family member)
- ASCL1 (achaete-scute family bHLH transcription factor 1)
- BMP2 (bone morphogenetic protein 2)
- FGF8 (fibroblast growth factor 8)
- FGFR2 (fibroblast growth factor receptor 2)
- FOXA1 (forkhead box A1)
- GATA6 (GATA binding protein 6)
- HOXA5 (homeobox A5)
- INSM1 (INSM transcriptional repressor 1)
- NEUROD1 (neuronal differentiation 1)
- NKX6-3 (NK6 homeobox 3)
- NOTCH1 (notch receptor 1)
- PAX6 (paired box 6)
- PDX1 (pancreatic and duodenal homeobox 1)
- PROX1 (prospero homeobox 1)
- RFX3 (regulatory factor X3)
- RFX6 (regulatory factor X6)
- RXRA (retinoid X receptor alpha)
- SPDEF (SAM pointed domain containing ETS transcription factor)
- TP63 (tumor protein p63)
- WDR77 (WD repeat domain 77)
- WNT4 (Wnt family member 4)
